Relations of Homo sapiens PTEN in MSigDB transcription factor motif sets, through Pathway Commons

PTEN has its expression controlled by CEBPA; CEBPD; ETS2; GFI1; HIF1A [PMID 29501572]; POU2F1; POU3F2.